DNA-templated transcription elongation
Caenorhabditis elegans, Gene Ontology annotations

The extension of an RNA molecule after transcription initiation and promoter clearance at a DNA-dependent RNA polymerase promoter by the addition of ribonucleotides catalyzed by an RNA polymerase.

Identifier: GO:0006354
Synonyms: DNA-dependent transcription, elongation; DNA-templated transcription, elongation; transcription elongation, DNA-dependent; transcriptional elongation, DNA-dependent
Parent terms: is a RNA biosynthetic process; part of DNA-templated transcription
Child terms with annotated genes: maintenance of transcriptional fidelity during transcription elongation (1); transcription elongation by RNA polymerase I (11); transcription elongation by RNA polymerase II (21)
Aspect: biological process
Evidence codes: IBA biological aspect of ancestor; IEA electronic annotation

Genes annotated directly (3):
- rpb-2 (DNA-directed RNA polymerase II subunit RPB2): involved in, IBA
- rpc-2 (DNA-directed RNA polymerase subunit beta): involved in, IBA
- spt-5 (Transcription elongation factor SPT5): involved in, IEA

Further genes annotated to more specific terms (31):
C27F2.10 cdc-73 cdk-9 ctr-9 eaf-1 elb-1 ell-1 elof-1 emb-5 gtf-2F2 leo-1 pafo-1 rpac-19 rpac-40 rpb-10 rpb-12 rpb-5 rpb-6 rpb-8 rpb-9 rpoa-1 rpoa-12 rpoa-2 rpoa-49 rtfo-1
sig-7 spt-16 spt-4 T01C3.2 T24H10.1 tceb-3
